PANK3 (Homo sapiens): relations recorded in MSigDB transcription factor motif sets

PANK3 has its expression controlled by AHR; CEBPB; ELK1; HNF1A; LEF1; MAZ; MYC; MYCN; PTF1A; SP1.